Organism: Gallus gallus
Source: Gene Ontology annotations
Aspect: molecular function
Evidence codes: IEA electronic annotation

Genes annotated directly (1):
- AOX1 (aldehyde oxidase 1): enables, IEA

Further genes annotated to more specific terms (2):
- HAO1 (hydroxyacid oxidase 1)
- AOX2 (aldehyde oxidase 2)

GO term: oxidoreductase activity, acting on the aldehyde or oxo group of donors, oxygen as acceptor
Catalysis of an oxidation-reduction (redox) reaction in which an aldehyde or ketone (oxo) group acts as a hydrogen or electron donor and reduces oxygen.
Identifier: GO:0016623
Parent terms: is a oxidoreductase activity, acting on the aldehyde or oxo group of donors
Child terms with annotated genes: aldehyde oxidase activity (2); glyoxylate oxidase activity (1)
